GO term: primary heart field specification
Species: Sus scrofa
Database: Gene Ontology annotations
Description: The process that results in the delineation of a specific region of the lateral mesoderm into the area which will form the primary beating heart tube. In mammals the primary heart field gives rise to the left ventricle.
Identifier: GO:0003138
Synonyms: FHS specification; first heart field specification
Parent terms: is a heart field specification
Aspect: biological process
Evidence codes: IEA electronic annotation; ISS sequence or structural similarity

Genes annotated directly (3):
- MEF2C (myocyte enhancer factor 2C): involved in, ISS
- WNT11 (Wnt family member 11): involved in, IEA
- WNT5A (Wnt family member 5A): involved in, IEA
